# Cerebellar cortex

Organism: Mus musculus
Source: Enrichr library Allen Brain Atlas
Set type: genes expressed above or below the brain average in a brain structure
Resource: http://www.brain-map.org/

Up-regulated or higher (301):
A2m, Ablim1, Acot2, Acsbg1, Aff1, Ahr, Akt2, Alpk2, Als2, Dao, Aph1b, Appl2, Arap1, Arhgap31, Arhgap33, Arhgap5, Arhgef37, Asph, Astn2, Atn1, Atp2a3, Atxn7l1, B3galnt2, B3gnt5, Bcar1,
Boc, Btg1, C15ORF27, C1ORF21, C3ORF58, C9ORF131, Cadm3, Calhm2, Card6, Casq2, Catsper1, Cbll1, Cbln1, Cbln3, CCL3L3, Cd300a, Cd37, Cdc42bpa, Cdc42ep4, Cdh15, Cdkn1b, Ceacam1, Celsr1, Cep295nl, Cep72,
Cep76, Chd7, Cherp, Chml, Chn2, Clec16a, Cnksr3, Col18a1, Coro2b, Creg1, Crtam, Ctdsp1, Cxcr1, Cyth3, Dgkd, Dipk1c, Dkk4, Dnajc3, Dnali1, Dnm3, Dpf3, Dusp10, Dusp5, Ebf1, Efhb,
Elovl2, En2, Erc1, Etv4, Exph5, Fam107a, Fam107b, Fam117a, Fem1c, Fgd3, Fgf7, Foxa2, Foxp4, Fshr, Gabra6, Galnt13, Gdf10, Gipc2, Git2, Gjd4, Gli1, Gng13, Gpc6, Gpr180, Gpr33,
Gpr37l1, Gpr63, Gprc5c, Grid2, Grik2, Grin2c, Grm4, H4c16, Hbegf, Hcn4, Hdac8, Hepacam, Hes3, Hey2, Hif3a, Hipk2, Hk2, Homer3, Hopx, Hsd11b1, Htr1b, Dap, Icmt, Iglon5, Il16,
Ildr1, Impdh1, Inpp5e, Itga3, Itgb1bp1, Itpripl2, Kcnc1, Kcnk1, Kcnk10, Kcnn3, Kcnt1, KIAA0247, KIAA1377, KIAA2026, Kit, Kitl, Klk4, Lcat, Lfng, Lgi4, Lgr4, Lhpp, Lhx1, Lin7a, LOC100507656,
Lrch1, Ltbp2, Max, Mcc, Mesp2, Metrn, Mmp24, Mmp25, Mpeg1, Mpp7, Mpzl1, Mtus1, Mybpc1, Mybpc3, Myorg, Nat8b-ps, Nbr1, Neurod1, Nexn, Nfe2, Nkain4, Nobox, Npas3, Ntn1, Nwd1,
Odf2, Opn3, Or51b6, Paqr6, Patl1, Pax3, Pax6, Pcbp4, Pcdhgc3, Pcgf2, Pcp2, Pcsk6, Pdcl, Pde5a, Pdp2, Pelp1, Pepd, Phactr4, Phc2, Pim1, Pitpnm1, Piwil4, Pkp3, Pla2g2e, Pla2g2f,
Plekho2, Plxdc1, Pogk, Polr3k, Pou5f1, Ppp6r2, Prag1, Prdm16, Prex2, Prpf38b, Prss57, Psd2, Pspc1, Ptch1, Ptpn22, Ptprb, Ptprm, Ptprr, Ptprz1, Pycr1, Rab43, Rasal3, Rcor2, Rdh11, Reln,
Rfx4, Rgl3, Rhod, Rnf19b, Rnf43, Rora, Rprd1b, Rps6ka1, Rtel1, Selenom, Selenon, Serpinb9, Ski, Slc1a6, Slc20a2, Slc22a4, Slc25a18, Slc35c1, Slc35d1, Slc41a3, Slc4a4, Slc9a3, Slc9a5, Smarcd2, Smc1b,
Snai1, Sned1, Snrk, Snrnp200, Sox14, Specc1, Spry3, St3gal2, St8sia2, Stap2, Stk17b, Stk36, Strc, Strn3, Syne1, Syvn1, Tex13a, Tex261, Tfcp2l1, Them4, Timp4, Tjp2, Tmem109, Tmem145, Tmem154,
Tmem177, Tmem204, Tmem41a, Tmem91, Tnc, Tor3a, Tril, Triobp, Trpc3, Ttll5, Uap1l1, Ubn2, Unk, Vim, Wfdc5, Wiz, Wnt3, Zbtb46, Zfp219, Zfp36l1, Zfp687, Zhx3, Zic1, Zic2, Zic4,
ZNF717

Down-regulated or lower (300):
Abcd1, Adck1, Agpat4, Ak5, Akap11, Akt1, Amfr, Amotl1, Anapc2, Anapc5, Ankrd10, Ankrd11, Ap2m1, Apc, Arf5, Arhgef1, Arl6ip1, Arpc1a, Aspdh, Asphd2, Atl1, Atp5if1, Atp5mf, Atp8b2, Atxn10,
Begain, Bhlhb9, Bin1, Bmpr2, Brd8, Bscl2, Btrc, Cab39, Cacna1h, Cacna2d1, Camta1, Capn7, Carmil3, Ccdc81, Cd1d1, Cd200, Cdh8, Cdk9, Cdkn2c, Cer1, Chd5, Chga, Chrm3, Chrna2, Chst1,
Clta, Cmas, Col16a1, Cox19, Cox4i1, Cox7a2, Cox7a2l, Cpne6, Cpsf2, Creg2, Crtac1, Csmd3, Csnk1e, Cspg5, Cstf2, Cyp51, Dbnl, Ddhd1, Ddx39a, Cit, Dnajc13, Dnajc21, Dnajc8, Dpysl2, Drc3,
Dync1h1, Dynll1, Eid3, Eif3d, Eipr1, Eml2, Enah, Ep400, Erbb4, Erh, Erlin1, Etnk1, Evl, Exosc2, Exosc5, FAM127C, Fam171b, Fam50a, Fam98c, Far1, Fbxl2, Fbxo3, Fbxw2, Fdps, Flot2,
Frat1, Fscn1, Fto, Ftsj3, G3bp2, Gabra3, Gabrb3, Gabrg3, Galns, Galntl6, Gmfb, Gnb2, Gpc1, Gramd1a, Gtpbp4, H2az1, Hdac3, Hectd2, Hirip3, Hk1, HMP19, Hnrnpd, Hsf4, Hsp90ab1, Hsph1,
Ica1l, Ids, Insyn2a, Ipo4, Irx3, Iscu, Jam3, Kcnt2, Kdm4b, Keap1, Kif1a, Klhdc8a, L1cam, Lime1, Lingo1, Lmna, Lrp3, Lrrc7, Lta4h, Mapk8ip3, Mapk9, Marcksl1, Matk, Mest, Mllt11,
Mmachc, Mns1, Pfn2, Mycbp2, Myl6, N4bp2l1, Naca, Nap1l2, Ndufb9, Necab2, Nipal3, Noc3l, Nol12, Nol3, Nol6, Nop56, Nrsn1, Nsfl1c, Nsun2, Ntpcr, Nxf1, Olfm2, Oprl1, Oscp1, Pafah1b2,
Paip2, Pak3, Pam, Pcdh11x, Pcsk1n, Pcyox1, Pdlim7, Pfdn5, Pgrmc1, Phf12, Phka2, Pip4p1, Pld3, Pllp, Ppia, Prkar1b, Prmt1, Psma7, Psmd1, Ptprn, Rab27b, Ralyl, Rars1, Rasgrf2, Rbm6,
Rcan2, Reep5, Resp18, Rgs17, Rgs4, Rhob, Robo1, Rpl15, Rpl23, Rpl27a, Rpl35a, Rpl37a, Rpl5, Rpl6, Rpl7a, Rpl8, Rps11, Rps16, Rps21, Rps23, Rps24, Rps25, Rps28, Rps6, Rps6ka4,
Rps7, Rps8, Rsad1, Rtn3, Rufy2, S100pbp, Sart3, Scarb2, Scoc, Sec61a2, Sez6l2, Sgsm1, Sh3glb2, Shoc2, Skp1, Slc1a1, Slc22a17, Slc25a11, Slc25a12, Slc30a9, Slc6a7, Slc7a4, Smurf1, Snapc1, Sntg1,
Sod1, Add1, Ssbp4, Ssh3, Stmn1, Stx16, Stxbp6, Sult4a1, Sumo1, Swi5, Syngr3, Tbc1d14, Tcaf1, Tcea2, Tceal6, Tceal9, Tdrd7, Tfcp2, Thap4, Thoc3, Tmem179, Tor1aip2, Tppp, Trappc6b, Trerf1,
Trex1, Tro, Trp53bp1, Tsc22d1, Tsen34, Tsr2, Ttc3, Ttll1, Tubb2a, Txndc5, Ube2o, Uchl1, Uqcrc1, Usp11, Vcp, Vgf, Vsnl1, Wdr47, Wdr6, Ylpm1, Ywhab, Zdbf2, Zfp365, Zfp366, Zswim6
